Fumaric aciduria
Homo sapiens, Enrichr library Rare Diseases AutoRIF ARCHS4 Predictions

Set type: genes associated with a disease
Resource: https://amp.pharm.mssm.edu/geneshot/

Genes (200):
ACTN4, ADAM15, ADRM1, AHCY, AKT1, AKT1S1, ALDOA, ANXA11, AP3D1, APH1A, ARF1, ATAD3A, AURKAIP1, BAG6, BCAP31, BSG, C11orf24, CALR, CAPN1, CAPN2, CAPNS1, CARM1, CBR1, CCT7, CD81,
CDC37, CDC42EP1, CENPB, CERS2, CHCHD2, CHPF2, CIZ1, CLPTM1, CLTB, CLUH, COPG1, CRTAP, CTDNEP1, CTNNA1, CYC1, DAP, DDOST, DDX54, DVL1, ECM1, EIF3B, EIF4G1, EIF4H, EIF5A, EIF6,
ELK1, ERF, ESRRA, ETF1, FAM50A, FLII, GALNT2, GANAB, GCN1, GIPC1, GNB2, GSTO1, HDGF, HDLBP, HIRA, HNRNPL, HNRNPUL1, ICMT, INF2, INTS1, IRAK1, ISOC2, ISY1-RAB43, KDELR1, KDELR2,
KHSRP, KIAA2013, KLF16, LAMP1, LASP1, LGALS1, LGALS3BP, LMAN2, LMNA, LMNB2, LONP1, LRRC59, MAPKAP1, MAPKAPK2, MDH2, MGAT4B, MOGS, MRPL12, MRPL37, MYBBP1A, MYO1C, NACC1, NCLN, NELFB, NFE2L1,
NIBAN2, NME2, NOC2L, NUCB1, P4HB, PES1, PFKP, PHB1, PHF19, PKM, PLCB3, PLEKHM2, PLP2, POLD2, PPIA, PPIB, PPIF, PPP1R14B, PRELID1, PRKCSH, PRPF19, PSMD2, PSMD3, PTBP1, PTGES2,
PTPA, PTPN23, PVR, PYCR1, RAB1B, RAB5C, RANGAP1, RER1, RHOC, RNH1, RNPEP, RPL12, RPL29, RPL7A, RPL8, RPN1, RPS10, RPS17, S100A10, S100A16, SART1, SCAF1, SCYL1, SDF4, SEC61A1,
SENP3, SHB, SHC1, SLC1A5, SLC25A1, SLC27A4, SLC39A1, SLC39A7, SLC4A2, SMG5, SND1, SNRPB, SNX9, SPR, SQSTM1, SRM, SURF4, SZRD1, TK1, TKT, TMBIM1, TMED9, TMEM214, TMEM250, TNFRSF12A,
TPD52L2, TRAF7, TRIM28, TRIP10, TRIP6, TUBB4B, TUBB6, TUFM, U2AF2, UBE2M, UBE2Z, UBTD1, UPF1, VARS1, VCP, WDR1, WDR5, XAB2, YBX1, YIF1A, YKT6, ZDHHC5, ZNF598, ZNF768, ZNF787
